H3255
Homo sapiens, Harmonizome dataset COSMIC Cell Line Gene CNV Profiles

Set type: cell line
Association: gene-cell line associations by copy number variation of gene across cell lines
Measurement: copy number variation by microarray

High copy number (1473):
RFC2, CASTOR2, RHBDD2, YWHAG, LINC00207, GTF2IP1, PMS2P3, PMS2P5, SRRM3, CCL24, CCL26, METTL27, TMEM270, ZP3, ELN, HIP1, HSPB1, LINC00229, LIMK1, LAT2, VPS37D, STAG3L2, STAG3L1, MIR590, STYXL1,
TRIM73, NCF1C, MDH2, BUD23, TMEM120A, POM121C, GTF2IRD2B, SPDYE5, CLDN3, CLDN4, MIR4651, CLIP2, SNORA14A, DTX2, PRR5, POR, ABHD11, RTL6, NSUN5P1, RCC1L, MIR4284, DNAJC30, FDPSP2, GTF2I, GTF2IRD1,
GTF2IRD2, STX1A, EIF4H, SMU1, MLXIPL, LOC554174, WNT7B, TRIM50, NAA20, POM121, MIR4650-1, PMS2P2, NSUN5, LINC00899, GSAP, ATXN10, FZD9, CTNND1, SPDYE8, STAG3L3, TMEM215, SPDYE7P, TBL2, TOPORS, MIR4540,
TZMP1, NDUFB6, MIR4476, MIR4475, DNAJA1, LOC100093631, TRIM74, APTX, BCL7B, TYW1B, LOC730668, SBDSP1, NCF1B, NCF1, GTF2IRD2P1, FGL2, BAZ1B, MIR4762, LOC541473, NSUN5P2, TAF1L, FKBP6, MIR4706, FBXO10, EXD2,
GLIPR2, ACTN1-DT, ERH, CRNKL1, LRRC4, DAAM1, CHURC1, ACO1, DACT1, GALNT16, TOMM5, RIGI, POLR1E, SPTB, JKAMP, SLC39A9, LOC100289511, OR2S2, ZBTB5, ZCCHC7, L3HYPDH, MIR593, PLEKHG3, CLTA, NKX2-2,
NKX2-4, CCIN, RAB15, FNTB, GRHPR, OVOL2, SLC10A1, GPR135, CHURC1-FNTB, TMX2-CTNND1, GPX2, MIR4709, DLGAP5, BBOF1, CCDC177, NPC2, ETHE1, SAMD4A, XRCC1, ZNF410, ACTN1, GSTZ1, MSMP, POMT2, LYPD3,
PSG8, SLC38A6, NID2, GNE, INSM1, MIR4308, RBM25, VRTN, RIOX1, PTGR2, MAPK1IP1L, CPVL, HRCT1, ABHD12B, ZDHHC22, ISL1, KCNN4, ZNF428, ENTPD5, CDKN3, IRGQ, IRGC, LOC642426, MIR1260A, TMED8,
MIDEAS, SERTAD4BP, DCAF4, GCH1, SNORD17, OR13J1, MGME1, SRRM5, ZNF133, FCF1, CGRRF1, RECK, NGB, WDHD1, GBA2, PSMA3, CD177, MLLT10P1, PTGDR, ALDH6A1, SMG9, LOC100506497, LOC100379224, IRF2BPL, ZBTB1,
SLC8A3, ABCD4, RPS6KL1, ANGEL1, MIR4505, AHSA1, PPP1R36, PYGL, LIN52, TMEM8B, CREB3, NUMB, PSMA3-AS1, NPR2, NOXRED1, TLN1, FAM161B, TXNDC16, EXOC5, MELK, SPAG8, RNF38, LGALS3, ZFP36L1, TEX21P,
ZNF155, COQ6, SUSD6, GCC1, C14orf39, TIMM9, SYNDIG1L, TPM2, GMFB, FSCN3, PTGER2, CA9, FAM221B, TMEM63C, ZNF234, ZNF230, RALGAPA2, SNX5, ESRRB, YLPM1, TRIL, PAX5, PAX4, GPR137C, ZNF800,
AREL1, CRISP1, TOMM20L, PNMA1, VIPAS39, ZFYVE1, LOC642366, ZNF284, SIX4, SIX6, SIX1, PAPLN, EIF2B2, SMOC1, SRSF5, PLAUR, MLH3, AKAP5, PET117, DPF3, ISCA2, ISM2, HINT2, MTHFD1, LTBP2,
TEX101, VSX2, ARF5, VASH1, ZNF575, ZNF576, KAT14, ARID4A, PGF, TRMT5, MNAT1, PLEKHD1, XRN2, KIAA0586, PHLDB3, SOCS4, SAMD15, SND1-IT1, PINLYP, AP5M1, PRG1, ZBTB25, HSPA2, OR11H12, DLST,
ACYP1, PROX2, CEACAM8, RGP1, ZNF221, ZNF222, ZNF223, ZNF224, ZNF225, ZNF226, ZNF227, CADM4, SND1, PCNX1, OR6V1, RPL13AP3, ZNF733P, RASA4, SLC35F4, IFT43, TRIM9, RGS6, SNORD127, FANCM, PRSS37,
FERMT2, WDR91, SOFU1, EPHA1, LINC00520, TMEM178B, CCDC107, MOXD2P, RTRAF, INTS4P2, ALKBH1, SNW1, VTI1B, AKR1B1, TMEM139, SNAPC1, CNOT4, ARG2, DORIP1, LINC00640, MIR550A3, OR6W1P, OR9A2, OR9A4, ADAM21P1,
SLC13A4, AKR1B10, FLVCR2, FBXO34, GPATCH2L, KEL, CHN2, TBPL2, DMAC2L, RMRP, GNG2, PRSS58, ACTR10, CDC50B, ARMH4, TMX1, LINC03033, SPTLC2, KCNH5, PLEKHH1, AGBL3, CCDC198, ADAM21, ADAM20, TAS2R41,
TAS2R40, BRAF, CALD1, CREB5, PSEN1, MED6, MAP3K9, LOC100287834, EPHB6, CLCN1, CYREN, BMP4, TTC9, GNPNAT1, SLC35B4, FRMD6-AS1, TMEM140, KLHL28, CLEC5A, TTLL5, COX16, RDH11, JDP2, MIR5580, TRPV5,
TRPV6, STRA8, ZNF233, TGFB3, FRG1BP, ADAM20P1, STMP1, BATF, STEAP1B, KTN1, FAM131B, ATG14, SYNJ2BP, SLIRP, LOC145474, CASP2, LOC93432, KTN1-AS1, ERG28, ADCK1, PRPF39, BPGM, FAM180A, PARP8, MIR592,
PIGH, WEE2, SLIRP-OT1, TAS2R4, TAS2R5, TAS2R3, FRMD6, TAS2R38, DPY19L2P3, TMEM229B, SYNJ2BP-COX16, AGK, PRKCH, NUP205, SSBP1, NAA30, ARHGEF39, L2HGDH, PRR15, MIS18BP1, GSTK1, ZYX, LOC441242, STYX, CDKL1,
SYT16, MRPS33, FRMD6-AS2, PELI2, DENND11, WEE2-AS1, LOC653739, MGAM, LOC100506178, TAS2R60, FKBP3, CLK2P1, ZNF117, RPL36AL, INMT-MINDY4, FKBP14, SNORD93, KLHDC2, KLHDC1, INMT, RAPGEF5, LINC01550, LINC00871, LOC100506499, SOS2,
MINDY4, CHCHD3, ZNF273, LINC01599, MIR490, FOS, LMOD2, CRHR2, RPS29, SEL1L, GARS1, SCRN1, FSCB, KLHL7, STON2, SLC13A1, ZNF138, LOC401320, NEK9, ZNF679, CHRM2, MGAT2, ZNF736, AQP1, GPNMB,
POT1, TOMM7, GTF2A1, NEUROD6, RPS2P32, ZC2HC1C, POLE2, EIF2S1, TSHR, TMED10, JAZF1-AS1, PALS1, STK31, LINC01588, DNAAF2, LUZP6, SP4, NEMF, TAS2R16, LOC641746, DIO2, HYCC1, HYAL6P, IGF2BP3, TRA2A,
NDUFA5, FAM221A, ZNF180, ZNF235, GARIN2, HYAL4, ERV3-1, SPAM1, MAGI2-AS2, MAGI2-AS3, ASB15, ATP6V1D, ADCYAP1R1, ZNF285, GGCT, ZNF92, MALSU1, TMEM229A, LOC541472, WASL, ARF6, CCT6A3P, LOC349160, IL6, GHRHR,
LOC154872, LRR1, CCDC126, NUP42, WIPF3, PLEK2, ZNF680, CCDC196, IQUB, ZNF229, PLEKHA8, RPL10L, CADPS2, TC2N, LAMB1, LAMB4, EFCAB10, FLRT2, GPR65, NRCAM, MIR548M, LRRC17, BMPER, RINT1, CDHR3,
MIR550A1, ZNRF2, CTAGE15, CST5, SYPL1, NPSR1-AS1, LOC401324, CDCA7L, PTPRZ1, EPHA1-AS1, FEZF1, LINC00911, DKFZP586I1420, LOC100129345, DPY19L2P1, DPY19L2P2, RNF148, PUS7, GALC, NDUFB1, DNAH11, FBXL13, RNF133, CPSF2, TTLL9,
HIBADH, FBLN5, VRK1, PPP4R3A, DLD, NPSR1, ZNF107, ATXN3, NOD1, FEZF1-AS1, PDRG1, ATXN7L1, THAP5, CCM2L, TBX20, NAMPT, GGTLC1, SEMA3C, TRIP11, ARMC10, PNPLA8, DPY19L1, LOC100128885, XKR7, SRPK2,
CATSPERB, MIR550B1, FAM185A, GPR37, LHFPL3-AS1, LHFPL3-AS2, CALM1, FOXS1, FOXN3, NAPEPLD, EFCAB11, MYLK2, LSM5, CBLL1, GPR68, ITGB8, NRDE2, ABCB5, RELN, HCK, TDP1, SPATA7, LINC00642, HBP1, CST9,
CST2, CST1, CST4, ZC3H14, TM9SF4, DUS4L, SLC26A4-AS1, RP9P, DNAJB9, KCNK13, KCNK10, POFUT1, SP8, DGLUCY, TAX1BP1, TTC8, LOC100130673, GPR22, EML5, KMT2E, FAM3C, PSMC1, PSMC2, DUSP15, RPL23P8,
PLAGL2, CST9L, SLC26A3, SLC26A4, SLC26A5, RPL19P12, DNAJC2, PMPCB, BCAP29, GNAI1, MIR548Y, TSPYL3, JAZF1, FOXN3-AS1, FOXN3-AS2, COG5, ITPRID1, ORC5, CCDC88C, TTC7B, CST3, WNT16, PPP1R17, SNORA11B, YPEL1,
PRKAR2B, KBTBD2, SDF2L1, CST13P, MIR550A2, LHFPL3, CST8, LINC02903, MIR550B2, MACC1-AS1, POLR1F, PPP1R3A, CD36, MIR301B, MACC1, CCDC71L, TP53TG1, GNAT3, SNORA79, DPY19L1P2, HGF, TMEM243, MIR3146, LRFN5, DMTF1,
PIK3CG, PPIL2, PDE1C, SEMA3A, SEMA3E, MIR130B, TMEM196, ZNRF2P1, TMEM168, SCHIP1, TSPAN12, ELAPOR2, LSMEM1, ABCB4, MIR15B, COMT, TRIM59, MIR185, SAMTOR, TEX47, IL12A, MIR16-2, RNU6-31P, DPY19L2P4, GTPBP10,
LOC101409256, SMC4, TWIST1, ZNF804B, STEAP1, STEAP2, IFT80, TPX2, NAPB, FERD3L, NXT1, CROT, CSTL1, TANGO2, CST11, PCLO, GZF1, CPED1, MIR4761, C3orf80, ING3, GPR85, TXNRD2, EIF3IP1, CLDN12,
C1GALT1, MIR3666, ARVCF, ABCB1, ZNF277, IFRD1, DGCR8, FOXP2, TRMT2A, KPNA4, GRM3, DBF4, MDFIC, MIR3618, SLC25A40, RUNDC3B, ZDHHC8, SCARNA7, RANBP1, MIR1306, TRAPPC6B, HM13, BCL2L1, CACNA2D1, LINC00028,
HDAC9, PNN, RPA3, DEFB116, DEFB115, DEFB118, DEFB119, GEMIN2, DEFB123, DEFB122, SNX13, STEAP4, ASNS, REM1, DEFB124, DEFB121, MIA2, SEC23A, MIR3616, HM13-AS1, MGC72080, COX4I2, SRI, PRPS1L1, ID1,
MIR3193, KCND2, MIOS, LINC00639, GRB10, COL28A1, NCEH1, CDK14, OCM2, KCNB1, LINC00494, GLCCI1, NCOA3, SAMD9, PTGIS, AHR, FZD1, LOC100131496, ADAM22, EYA2, CLEC14A, COXFA4, TNFSF10, SSTR1, NXPH1,
COBL, ECT2, MIR3147, AKAP9, ICA1, LOC100130849, GHSR, ZMYND8, SAMD9L, PHF14, SPATA16, KRIT1, GATAD1, SPATA2, LOC650226, DKFZp434L192, SNORA67, SULF2, PEDS1-UBE2V1, EIF5A2, B4GALT5, PEDS1, MIR4503, ANKRD7, SNAI1,
LOC100506136, MGC16142, RNF114, GNG11, HEPACAM2, BET1, UBE2V1, ZNF716, TFPI2, GUSBP10, FOXA1, SEM1, LRRD1, RPL22L1, PEX1, ANKIB1, NAA38, SLC9A8, RBM48, CYP51A1, ERVW-1, PDK4, DYNC1I1, TSPAN13, DLX5,
DLX6, NLGN1, MC3R, CASD1, DLX6-AS1, COL1A2, TAC1, ARL4A, CEBPB, PEG10, AGR2, AGR3, SCIN, PTCSC3, SGCE, VPS50, ETV1, TTC6, BRMS1L, CRPPA, RALGAPA1, TES, LINC00609, INSM2, PON1,
PON3, PON2, SDHAF3, SLC25A13, MIR4652, TFEC, FAM133B, ASB4, CLDN11, SLC7A14, GNGT1, WNT2, MIR489, AGMO, SKIL, SOSTDC1, ANKMY2, MIR645, DPM1, VWDE, CAV2, MIPOL1, BCAS4, MFN1, GNB4,
NKX2-8, PARD6B, MIR569, CTTNBP2, KCNMB3, PAX9, MIR4283-1, MOCS3, GPR160, MIR653, NKX2-1, LOC100128164, SLC25A21-AS1, KCNG1, CALCR, MEOX2, ZNF639, CDK6, PRKCI, CFTR, LRRC72, ASZ1, ST7-OT3, TNIK, SLC2A2,
TMEM106B, SEC62, SFTA3, CHCHD2, SAMD7, ST7-AS2, POM121L12, ADNP, PHC3, CAV1, NUPR2, SNORA15, SUMF2, CCT6A, PHKG1, RIPOR3, PPP1R9A, ZMAT3, LINC00578, MIR3194, THSD7A, MBIP, SNORD56, PSPH, ST7,
MRPS17, ST7-AS1, SALL4, NIPSNAP2, LRRC31, LRRC34, PTPN1, DGKB, LRRIQ4, PER3P1, KCNMB2, ZNF713, ATP9A, PIK3CA, ST7-OT4, CAPZA2, NFATC2, MET, MYNN, SLC25A21, TERC, SEPTIN14, ACTRT3, CBLN4, SNORA22,
DPPA3, HPVC1, ZFP64, VSTM2A, DOK5, CYP24A1, TSHZ2, MIR4756, SUMO1P1, ZNF217, BCAS1, PFDN4, SRD5A1, NSUN2, VOPP1, LANCL2, IRX2, IRX2-DT, SEC61G, UBE2QL1, MIR4454, LINC02145, MED10, CFAP90, IRX1,
ADAMTS16, EGFR-AS1, ANKRD33B, MTRR, CCT5, CMBL, MARCHF6, ATPSCKMT, EGFR, DAP, ROPN1L-AS1, FASTKD3, ROPN1L, MIR4636, DROSHA, BASP1-AS1, C5orf22, MIR4458, TARS1, LOC729506, MARCHF11, SNORD123, BASP1, ZNF622, CARD6,
TTC33, NPR3, RPL37, RETREG1, PRKAA1, LOC100506548, SEMA5A, TAS2R1, RXFP3, LOC340113, SUB1, SNORD72, LOC401177, AMACR, MYO10, MROH2B, PTGER4, PLCXD3, SLC45A2, C1QTNF3, C7, MIR4637, MIR3650, SPEF2, RICTOR,
LOC100130744, NUP155, DAB2, GDNF-AS1, WDR70, EGFLAM-AS4, EGFLAM-AS2, DNAH5, CPLANE1, ANKH, GDNF, OTULINL, EGFLAM, FYB1, C9, C6, IL7R, LIFR, SLC1A3, LOC100506639, CAPSL, NIPBL, HMGCS1, ZBTB35, CCL28,
GHR, ANXA2R, OSMR, LOC646719, OXCT1, LOC648987, FBXO4, LOC153684, TRIO, RIMOC1, LOC100132356, RANBP3L, TMEM267, SELENOP, CCDC152, UGT3A2, UGT3A1, SKP2, PAIP1, MIR580, C5orf34, LMBRD2, FBXL7, MRPS30, AGXT2,
DNAJC21, FGF10, RAD1, PRLR, HCN1, RAI14, TTC23L, BRIX1, NNT, SNORA31, LOC340107, SNORA25, LOC284344, PSG4, LOC100133091, UPK3B, POMZP3, MIR3978, TMEM164, AMMECR1, PCDH19, SYTL4, SNORD96B, TNMD, SRPX2,
TSPAN6, PTPN12, TMEM60, MIRLET7BHG, DTX2P1-UPK3BP1-PMS2P11, MIRLET7A3, MIR3619, CCDC146, MIRLET7B, MIR4763, PHTF2, RSBN1L, LOC100506321, PPARA, MAX, CRYBB2P1, MIR4708, RIN2, DCAF5, MIR3914-1, MIR3914-2, SLC24A3, GALNT17, PAX1, ACOT1,
LOC100289650, PSG6, PRSS1, PSG9, HEATR4, LRP5L, MTRNR2L6, CCDC175, OR8U3, OR8J1, LYPD5, ERO1A, MIR663A, PCNX4, CRYBB2, CRYBB3, OR5T1, OR5T3, OR5T2, FAM182A, OTX2-AS1, LIPE-AS1, OR8H1, FUT8, OR5AP2,
RPL13AP17, OR8K1, OR8K3, ZNF404, OTX2, DHRS7, BCRP3, OR5M10, OR5M11, NCOR1P1, IGLL3P, OR5AR1, MIR548AU, ZNF45, CALN1, LOC100134868, ZNF283, ACOT6, ACOT4, ACOT2, GGT1, POM121L10P, PPM1A, DNAL1, OR5M8,
OR5M9, OR5M3, OR5M1, LOC100505715, TMEM260, FUT8-AS1, POM121L1P, GGTLC2, PSG11, MIR650, PSG7, PSG5, PSG3, PSG1, VPREB1, PSG10P, SAV1, ATL1, MAP4K5, NIN, KIF16B, RAD51B, SYNE2, BANF2, CDR3,
ZFYVE26, HIF1A, TRB, RRBP1, ACSS1, TRIM51, SIPA1L1, RTN1, PSG2, EMB, LRRC9, PIP, TRBV7-8, OR5W2, HIF1A-AS2, OR5D18, OR5D13, OR5D14, OR5D16, DDHD1, CST7, OR8U8, AKR1B15, OR5L1, OR5L2,
POTEG, FAM182B, LOC646762, OR5I1, RHOJ, TOGARAM1, LOC100128531, EXOC4, VSX1, GPHB5, LHFPL7, RDH12, OR5F1, PSMC6, TOP1P2, SGPP1, KIAA1671, WDR89, LRGUK, TAS2R39, PPP2R5E, SNORD56B, APMAP, SGSM1, OR7E5P,
ESR2, PIWIL3, OR10AG1, OR9G4, OR9G9, PRAME, LOC648691, ZNF280B, ZNF280A, ARHGEF35, OR5J2, SYNDIG1, ENTPD6, OR8J3, CEP128, POTEM, NOBOX, ZNF337, OR2F1, NANP, OR8H2, OR8H3, TPK1, PYGB, OR6B1,
GRM8, OR5AS1, OR8K5, DIO2-AS1, KLHL7-DT, OR8I2, OR2A25, OR2A2, OR2A5, OR2A12, OR2A14, NINL, GINS1, ABHD12, LOC284798, GPHN, OR2F2, MAGI2, IGLL5, RNU6-57P, ARHGEF34P, CTAGE4, OR2A1, OR2A7, OR2A9P,
ARHGEF5, TOP3B, PPM1F, MIR548F4, LOC154761, CTAGE6, NRXN3, TCAF2, CNTNAP2, FLJ33581, AASS, CNTLN, LRRN3, AUTS2, MIR548AQ, LINC00221, MAPK1, TCAF1, PTPN21, LINC00648, MIR548I4, LINC01148, RPS6KA5, LOC284788, MDGA2,
THBD, RP9, SSTR4, DPY19L1P1, FOXA2, CD93, LINC00261, BBS9, LINC00656, NT5C3A, FKBP9, IMMP2L, MIR548AR, AVL9, SNORD65, IQCJ-SCHIP1, DOCK4, SEMA3D, FBXO33, LOC100288846, PLD1, ZNF479, SCARNA20, FNDC3B, TMEM212,
BCR, NAALADL2-AS3, MIR4789, MIR591, NAALADL2, INTS4, SI, SERPINI2, SLITRK3, BCHE, BZW2, TBL1XR1, SERPINI1, WDR49, PDCD10, ZBBX, GOLIM4, MIR551B, EGFEM1P, MECOM, MIR4278, TENT4A, LOC442132, ADCY2, ZFR,
MIR4279, MTMR12, ADAMTS12, LOC285692, PDZD2, GOLPH3, CTNND2, LSP1P3, CDH6, PRDM9, CDH10, PMCHL1, CDH9, GUSBP1, CDH12, CDH18, IGHG1, IGHE, IGHD, ADAM6, FAM30A, LINC00226, SNORD112

Low copy number (131):
- NDUFB8 (NADH:ubiquinone oxidoreductase subunit B8)
- HIF1AN (hypoxia inducible factor 1 subunit alpha inhibitor)
- GOT1 (glutamic-oxaloacetic transaminase 1)
- SEC31B (SEC31 homolog B, COPII component)
- WNT8B (Wnt family member 8B)
- PPIP5K1 (diphosphoinositol pentakisphosphate kinase 1)
- FAM74A3 (family with sequence similarity 74 member A3)
- CKMT1A (creatine kinase, mitochondrial 1A)
- ZNF658 (zinc finger protein 658)
- CATSPER2 (cation channel sperm associated 2)
- SPATA31A3 (SPATA31 subfamily A member 3)
- STRC (stereocilin)
- SPATA31A5 (SPATA31 subfamily A member 5)
- AQP7P3 (aquaporin 7 pseudogene 3)
- ZNG1E (Zn regulated GTPase metalloprotein activator 1E)
- FAM95B1 (family with sequence similarity 95 member B1)
- LOC286297 (methylenetetrahydrofolate dehydrogenase (NADP+ dependent) 1 like pseudogene)
- LOC554249
- ANKRD20A3P (ankyrin repeat domain 20 family member A3, pseudogene)
- LOC642929 (general transcription factor II, i pseudogene)
- PGK1 (phosphoglycerate kinase 1)
- FGF16 (fibroblast growth factor 16)
- PGAM4 (phosphoglycerate mutase family member 4)
- COX7B (cytochrome c oxidase subunit 7B)
- FGF7P3 (fibroblast growth factor 7 pseudogene 3)
- ATP7A (ATPase copper transporting alpha)
- HMGN5 (high mobility group nucleosome binding domain 5)
- MAGT1 (magnesium transporter 1)
- SH3BGRL (SH3 domain binding glutamate rich protein like)
- TRO (trophinin)
- PFKFB1 (6-phosphofructo-2-kinase/fructose-2,6-biphosphatase 1)
- ATRX (ATRX chromatin remodeler)
- DSC1 (desmocollin 1)
- DSG4 (desmoglein 4)
- DSC2 (desmocollin 2)
- DSG1 (desmoglein 1)
- CDH2 (cadherin 2)
- DSG3 (desmoglein 3)
- DSC3 (desmocollin 3)
- B4GALT6 (beta-1,4-galactosyltransferase 6)
- LOC100652770
- TTR (transthyretin)
- NOL4 (nucleolar protein 4)
- DSG2 (desmoglein 2)
- CHST9 (carbohydrate sulfotransferase 9)
- ASXL3 (ASXL transcriptional regulator 3)
- AQP4-AS1 (AQP4 antisense RNA 1)
- KCTD1 (potassium channel tetramerization domain containing 1)
- MIR4318 (microRNA 4318)
- CELF4 (CUGBP Elav-like family member 4)
- AQP4 (aquaporin 4)
- TMTC4 (transmembrane O-mannosyltransferase targeting cadherins 4)
- KIAA1328 (KIAA1328)
- MIR302F (microRNA 302f)
- DCAF10 (DDB1 and CUL4 associated factor 10)
- ZNF37BP (zinc finger protein 37B, pseudogene)
- GOLM1 (golgi membrane protein 1)
- PDE6C (phosphodiesterase 6C)
- SLC25A51 (solute carrier family 25 member 51)
- HTR7 (5-hydroxytryptamine receptor 7)
- LINC00839 (long independently transcribed non-coding RNA 839)
- LOC441666 (zinc finger protein 91 pseudogene)
- TUBGCP3 (tubulin gamma complex component 3)
- TUT7 (terminal uridylyl transferase 7)
- C9orf153 (chromosome 9 open reading frame 153)
- FRA10AC1 (FRA10A associated CGG repeat 1)
- RPP30 (ribonuclease P/MRP subunit p30)
- SFR1 (SWI5 dependent homologous recombination repair protein 1)
- ANKRD1 (ankyrin repeat domain 1)
- ISCA1 (iron-sulfur cluster assembly 1)
- GTF2F2 (general transcription factor IIF subunit 2)
- KCTD4 (potassium channel tetramerization domain containing 4)
- GGACT (gamma-glutamylamine cyclotransferase)
- FAM74A1 (family with sequence similarity 74 member A1)
- SHB (SH2 domain containing adaptor protein B)
- KDM4C (lysine demethylase 4C)
- DOCK9 (dedicator of cytokinesis 9)
- RNF113B (ring finger protein 113B)
- PCCA (propionyl-CoA carboxylase subunit alpha)
- IGFBPL1 (insulin like growth factor binding protein like 1)
- ALDH1B1 (aldehyde dehydrogenase 1 family member B1)
- GOLGA6L1 (golgin A6 family like 1)
- CNTNAP3 (contactin associated protein family member 3)
- FAM95C (family with sequence similarity 95 member C)
- ANKRD18A (ankyrin repeat domain 18A)
- GOLGA8DP (golgin A8 family member D, pseudogene)
- FAM201A (family with sequence similarity 201 member A)
- ZNF658B (zinc finger protein 658B (pseudogene))
- FOXD4 (forkhead box D4)
- GLIS3-AS1 (GLIS3 antisense RNA 1)
- VLDLR (very low density lipoprotein receptor)
- GLIS3 (GLIS family zinc finger 3)
- KCNV2 (potassium voltage-gated channel modifier subfamily V member 2)
- PUM3 (pumilio RNA binding family member 3)
- ZNG1A (Zn regulated GTPase metalloprotein activator 1A)
- SMARCA2 (SWI/SNF related BAF chromatin remodeling complex subunit ATPase 2)
- MIR4769 (microRNA 4769)
- SYN1 (synapsin I)
- ELK1 (ETS transcription factor ELK1)
- ARAF (A-Raf proto-oncogene, serine/threonine kinase)
- CFP (complement factor properdin)
- TIMP1 (TIMP metallopeptidase inhibitor 1)
- LOC727924
- REREP3 (arginine-glutamic acid dipeptide repeats pseudogene 3)
- DMRT3 (doublesex and mab-3 related transcription factor 3)
- CXXC1P1 (CXXC finger protein 1 pseudogene 1)
- UXT (ubiquitously expressed prefoldin like chaperone)
- PHKA2-AS1 (PHKA2 antisense RNA 1)
- PHKA2 (phosphorylase kinase regulatory subunit alpha 2)
- DOCK8 (dedicator of cytokinesis 8)
- DOCK8-AS1 (DOCK8 antisense RNA 1)
- DMRT1 (doublesex and mab-3 related transcription factor 1)
- SNORA11 (small nucleolar RNA, H/ACA box 11)
- WAS (WASP actin nucleation promoting factor)
- GLOD5 (glyoxalase domain containing 5)
- SUV39H1 (SUV39H1 histone lysine methyltransferase)
- PPEF1 (protein phosphatase with EF-hand domain 1)
- RFX3 (regulatory factor X3)
- APOOL (apolipoprotein O like)
- KANK1 (KN motif and ankyrin repeat domains 1)
- BCOR (BCL6 corepressor)
- EFHC2 (EF-hand domain containing 2)
- PTPRD (protein tyrosine phosphatase receptor type D)
- MIR4509-1 (microRNA 4509-1)
- SPATA31A6 (SPATA31 subfamily A member 6)
- LINGO2 (leucine rich repeat and Ig domain containing 2)
- CNTNAP3B (contactin associated protein family member 3B)
- IZUMO3 (IZUMO family member 3)
- ELAVL2 (ELAV like RNA binding protein 2)
- IFNA1 (interferon alpha 1)
- IFNE (interferon epsilon)
